# rRNA metabolic process (GO:0016072)

Organism: Caenorhabditis elegans
Source: WormEnrichr library Coexpression Predicted GO Biological Process 2018
Set type: genes predicted for the term from their co-expression with genes already linked to it

Genes (109):
smg-3, fcd-2, mtcu-1, trr-1, F52C6.3, scc-1, gldi-1, jmjd-1.2, rbd-1, nath-10, K05C4.5, nol-10, rrsr-1, teg-4, toe-1, elpc-4, metl-1, Y41C4A.9, lpd-7, ruvb-2, tag-151, pro-2, C17G10.1, rtel-1, scc-3,
bmk-1, npp-6, mtrf-1L, lars-1, F55F8.3, rad-50, exos-7, aspm-1, emg-1, exos-9, nsun-5, dcr-1, htp-3, smc-4, dis-3, ints-2, H35B03.2, msh-6, met-2, smgl-2, nsun-1, npp-15, idi-1, ZK1127.5, dog-1,
C43E11.9, ztf-8, nol-9, elpc-1, pig-1, mtr-4, clk-2, F52C12.2, parn-1, spr-5, F56D2.2, apc-1, msh-5, rrf-3, Y61A9LA.10, mut-7, taf-11.3, leo-1, cku-70, him-1, nol-14, coh-3, aap-1, nrde-1, F45G2.9,
E02H1.1, gcn-2, atl-1, gro-1, rha-2, rpc-25, nst-1, elpc-3, puf-12, ego-1, sir-2.4, K10C3.5, Y45F10D.7, pro-1, cdk-11.1, ddb-1, dkc-1, ZK1127.4, thoc-2, B0024.11, W09C5.1, drh-3, Y52B11A.10, rod-1, acl-11,
riok-2, rars-1, tbck-1, polq-1, mdt-20, shq-1, cep-1, Y53C12B.1, F52C12.6
